Gene set: Sudden infant death-dysgenesis of the testes syndrome ORPHA:168593
Species: Homo sapiens
Database: Enrichr library Orphanet Augmented 2021
Set type: genes associated with a disease
Resource: http://www.orphadata.org/

Genes (101):
SESN1 AKAP11 PPM1A BRWD1 ATXN7L3B G3BP2 SMU1 DDX6 RBSN NDUFS1 KIAA1191 RNF11 RIMS1 LONRF2 ARPP19 RABEP1 SKP1 DDX24 PAFAH1B1 EIF4A2 LMTK2 RALGAPA1 LANCL1 TTC3 PAFAH1B2
MOAP1 FBXO3 CIPC KBTBD6 SLC30A9 USP46 ANKRD40 SYNJ2BP UBR3 UBL3 BMPR2 ANKRD46 TOGARAM1 PPP1CB TSPYL4 MRTFB ZNF204P NDFIP1 TRIM23 TCAF1 SECISBP2L PAIP2B PREPL NR1D2 NUDT3
PUM1 PEBP1 JMY MAN1A2 TMEM25 CLASP2 ENPP5 NSF ARHGAP5 NGRN MARCHF6 FBXO21 HECTD1 VAPB SMIM10L2B ZYG11B GPRASP3 GPRASP2 MIGA1 ACADSB PPP3CA WDR47 ZMYND11 FBXL17 NAP1L2
NAA30 ALKBH5 BBS2 TULP4 SERINC1 PJA2 KPNA6 DCTN4 STRN3 TRIM37 KIF1B OXR1 FAM199X ANK3 USP22 CPEB3 SPIN1 SCAMP1 TSPYL1 HAPSTR1 ALDH6A1 CALM1 DOP1A MATR3 TMEM245
RMND5A
